microRNA set: socs1
Species: Homo sapiens
Database: miEAA, miRPathDB WikiPathways mature

microRNAs (26):
- hsa-miR-641
- hsa-miR-125a-5p
- hsa-miR-146a-5p
- hsa-miR-6760-3p
- hsa-miR-892b
- hsa-miR-200b-3p
- hsa-miR-34a-5p
- hsa-miR-15a-5p
- hsa-miR-296-5p
- hsa-miR-3134
- hsa-miR-208b-3p
- hsa-miR-193a-5p
- hsa-miR-1208
- hsa-miR-6883-3p
- hsa-miR-499a-5p
- hsa-miR-203a-3p
- hsa-miR-3115
- hsa-miR-451a
- hsa-miR-2054
- hsa-miR-126-3p
- hsa-miR-208a-3p
- hsa-miR-19a-3p
- hsa-miR-155-5p
- hsa-miR-3617-5p
- hsa-miR-199a-5p
- hsa-miR-452-5p
